Gene group: HOXL subclass homeoboxes
Species: Homo sapiens
Database: HGNC gene groups
Description: References: PMID:17963489.
Identifier: HGNC group 518
Parent terms: subgroup of ANTP class homeoboxes

Members (52):
- HOXC11 (homeobox C11)
- HOXD11 (homeobox D11)
- HOXB6 (homeobox B6)
- HOXA10 (homeobox A10)
- HOXA2 (homeobox A2)
- HOXC10 (homeobox C10)
- HOXC5 (homeobox C5)
- HOXC4 (homeobox C4)
- HOXA4 (homeobox A4)
- HOXC13 (homeobox C13)
- HOXA5 (homeobox A5)
- HOXB1 (homeobox B1)
- GSX1 (GS homeobox 1)
- HOXC6 (homeobox C6)
- CDX2 (caudal type homeobox 2)
- HOXA7 (homeobox A7)
- MNX1 (motor neuron and pancreas homeobox 1)
- HOXD3 (homeobox D3)
- GBX1 (gastrulation brain homeobox 1)
- HOXA11 (homeobox A11)
- HOXD4 (homeobox D4)
- HOXC12 (homeobox C12)
- HOXA1 (homeobox A1)
- HOXC8 (homeobox C8)
- HOXD8 (homeobox D8)
- MEOX1 (mesenchyme homeobox 1)
- GSX2 (GS homeobox 2)
- MEOX2 (mesenchyme homeobox 2)
- GBX2 (gastrulation brain homeobox 2)
- HOXB3 (homeobox B3)
- HOXB5 (homeobox B5)
- HOXD13 (homeobox D13)
- HOXB13 (homeobox B13)
- HOXD1 (homeobox D1)
- HOXD12 (homeobox D12)
- HOXB7 (homeobox B7)
- HOXB9 (homeobox B9)
- HOXB2 (homeobox B2)
- HOXB4 (homeobox B4)
- HOXA3 (homeobox A3)
- PDX1 (pancreatic and duodenal homeobox 1)
- CDX4 (caudal type homeobox 4)
- EVX1 (even-skipped homeobox 1)
- CDX1 (caudal type homeobox 1)
- HOXD9 (homeobox D9)
- HOXC9 (homeobox C9)
- EVX2 (even-skipped homeobox 2)
- HOXB8 (homeobox B8)
- HOXA13 (homeobox A13)
- HOXA6 (homeobox A6)
- HOXD10 (homeobox D10)
- HOXA9 (homeobox A9)
